Organism: Homo sapiens
Source: GeneSigDB
Tissue: Ovarian
Study organism: Human
Platform: affy_HG-U95A
Source paper: PMID 15558012, Table21

Genes (29):
KIF14, BAP1, MCM6, NCK1, PCCB, MRPL9, RHEB, CTNNAL1, STARD7, BMERB1, TUBA1B, TMX4, RAD21, CFL1, CDKN1A, STAT1, TPX2, ST6GALNAC2, PARP4, UVRAG, FASN, JTB, KIF13B, CCNB2, CLDN10,
SNRPB, BTBD2, EIF1, TSPAN3

Signature: Ovarian_MeinholdHeerlein05_40genes
Table 2. Genes correlated with the LMP-G1 and G2?G3 distinction a Accession: Genes are identified by RefSeq where possible  otherwise by Unigene (Hs) or Genbank (U) identifiers
